Organism: Homo sapiens
Source: GTRD 20.06 (part 2 of 6)
Method: at least one ChIP-seq meta-cluster of the factor in the promoter, -1000 to +100 bp from the transcription start site

Bound genes, continued:
CCN2, CCNA2, CCNB1, CCNB3, CCNC, CCND1, CCND2, CCND3, CCNDBP1, CCNE2, CCNG1P1, CCNG2, CCNH, CCNI, CCNI2, CCNJ, CCNL1, CCNL2, CCNO, CCNO-DT, CCNP, CCNQ, CCNT1, CCNY, CCNYL1,
CCP110, CCPG1, CCR1, CCR8, CCRL2, CCS, CCSAP, CCSER1, CCT2, CCT3, CCT4, CCT6P2, CCT7, CCT8, CCZ1B, CCZ1P1, CD101-AS1, CD109, CD151, CD160, CD163L1, CD164L2, CD19, CD1C, CD1D,
CD244, CD247, CD24P5, CD27, CD27-AS1, CD274, CD276, CD28, CD2AP, CD300C, CD300LB, CD300LD, CD320, CD33, CD34, CD36, CD37, CD4, CD44, CD46, CD47, CD5, CD53, CD55, CD59,
CD6, CD63, CD63-AS1, CD68, CD72, CD74, CD79A, CD81, CD81-AS1, CD82, CD84, CD86, CD8A, CD9, CD99L2, CD99P1, CDAN1, CDC123, CDC14A, CDC14B, CDC16, CDC23, CDC25B, CDC25C, CDC26,
CDC27, CDC34, CDC37, CDC37L1, CDC37L1-DT, CDC42, CDC42BPB, CDC42BPG, CDC42EP2, CDC42EP3, CDC42EP4, CDC42SE1, CDC42SE2, CDC45, CDC50A, CDC73, CDCA2, CDCA3, CDCA3P1, CDCA4, CDCA5, CDCA7, CDCA7L, CDH1, CDH10,
CDH12, CDH15, CDH17, CDH18, CDH22, CDH23, CDH23-AS1, CDH24, CDH3, CDH5, CDH6, CDH9, CDHR1, CDHR2, CDHR3, CDHR5, CDIN1, CDIP1, CDIPT, CDIPTOSP, CDK1, CDK10, CDK11A, CDK11B, CDK12,
CDK13, CDK14, CDK15, CDK16, CDK18, CDK19, CDK2, CDK2AP1, CDK4, CDK5, CDK5R1, CDK5R2, CDK5RAP1, CDK5RAP2, CDK5RAP3, CDK6, CDK6-AS1, CDK7, CDK8, CDK9, CDKL1, CDKL3, CDKL4, CDKL5, CDKN1A,
CDKN1B, CDKN2A, CDKN2AIP, CDKN2B-AS1, CDKN2C, CDNF, CDPF1, CDR2, CDRT15, CDRT15L2, CDRT15P3, CDS1, CDT1, CDV3, CDX1, CDX2, CDYL, CDYL-AS1, CDYL2, CEACAM1, CEACAM16, CEACAM16-AS1, CEACAM21, CEACAM22P, CEACAMP7,
CEACAMP9, CEBPB-AS1, CEBPG, CEBPZ, CECR2, CELA3A, CELA3B, CELF1, CELF2, CELF3, CELF4, CELF5, CELF6, CELSR1, CEMIP2, CEMP1, CENATAC, CENPA, CENPB, CENPBD1P, CENPC, CENPF, CENPK, CENPM, CENPN,
CENPO, CENPP, CENPQ, CENPS, CENPS-CORT, CENPT, CENPU, CENPV, CENPX, CEP104, CEP112, CEP120, CEP126, CEP128, CEP131, CEP135, CEP152, CEP164, CEP170, CEP170B, CEP19, CEP20, CEP250, CEP290, CEP295,
CEP350, CEP41, CEP44, CEP55, CEP57, CEP57L1, CEP63, CEP68, CEP70, CEP72, CEP76, CEP78, CEP83, CEP83-DT, CEP85, CEP89, CEP95, CEP97, CER1, CERCAM, CERK, CERKL, CERS1, CERS2, CERS4,
CERT1, CES1, CES2, CES3, CES4A, CES5A, CETN3, CETN3-AS1, CFAP119, CFAP126, CFAP157, CFAP184, CFAP184-OT1, CFAP20, CFAP20DC, CFAP210, CFAP251, CFAP263, CFAP298, CFAP298-TCP10L, CFAP410, CFAP418, CFAP418-AS1, CFAP43, CFAP45,
CFAP46, CFAP52, CFAP53, CFAP54, CFAP58, CFAP58-DT, CFAP61, CFAP65-AS1, CFAP68, CFAP69, CFAP73, CFAP74, CFAP92, CFAP96, CFAP97, CFAP99, CFD, CFL1, CFLAR, CFLAR-AS1, CFP, CGAS, CGB1, CGB7, CGRRF1,
CHAC1, CHAD, CHADL, CHAF1A, CHAMP1, CHAT, CHCHD1, CHCHD10, CHCHD2, CHCHD2P1, CHCHD2P11, CHCHD2P5, CHCHD3, CHCHD4, CHCHD5, CHCHD6, CHCHD7, CHCT1, CHD1, CHD1L, CHD2, CHD3, CHD4, CHD5, CHD6,
CHD7, CHD8, CHD9, CHDH, CHEK1, CHEK2, CHFR, CHI3L2, CHIC2, CHID1, CHIT1, CHKA, CHLSN, CHML, CHMP1B, CHMP3, CHMP4A, CHMP5, CHMP6, CHMP7, CHN1, CHN2, CHP1, CHPF, CHPF2,
CHPT1, CHRAC1, CHRD, CHRDL2, CHRM1, CHRM1-AS1, CHRNA1, CHRNA2, CHRNA3, CHRNA4, CHRNA5, CHRNA7, CHRNB3, CHRNB4, CHRND, CHRNE, CHST11, CHST12, CHST15, CHST6, CHSY1, CHTF18, CIAO1, CIAO2A, CIAO2B,
CIAO3, CIAPIN1, CIB1, CIB4, CIBAR1, CIBAR1-DT, CIC, CICP12, CIDEA, CIDEB, CIDEC, CIDECP1, CIDECP2, CIITA, CILK1, CILP, CIMAP1B, CIMAP1C, CIMAP3, CIMIP2A, CIMIP2B, CINP, CIP2A, CIPC, CIRBP,
CIRBP-AS1, CIROZ, CIRSR, CISD1, CISD2, CISD3, CISH, CITED2, CIZ1, CKAP2, CKAP2L, CKAP5, CKB, CKLF, CKLF-CMTM1, CKS1B, CKS2, CLASP1, CLASP2, CLASRP, CLBA1, CLCA1, CLCC1, CLCF1, CLCN2,
CLCN3, CLCN4, CLCN5, CLCN6, CLCN7, CLCNKA, CLCNKB, CLDN11, CLDN14, CLDN14-AS1, CLDN22, CLDN23, CLDN3, CLDN4, CLDN9, CLDND2, CLEC10A, CLEC16A, CLEC17A, CLEC18B, CLEC4C, CLHC1, CLIC1, CLIC2, CLIC3,
CLIC4, CLINT1, CLIP1, CLIP2, CLIP3, CLIP4, CLK1, CLK2, CLK3, CLMB, CLN3, CLN5, CLN6, CLN8, CLN8-AS1, CLNS1A, CLOCK, CLP1, CLPB, CLPS, CLPSL2, CLPTM1, CLPTM1L, CLPX, CLSPN,
CLSTN1, CLSTN2, CLSTN3, CLTA, CLTB, CLTC, CLTCL1, CLU, CLUH, CLUHP3, CLUHP5, CLUL1, CLVS1, CLYBL, CLYBL-AS2, CMAHP, CMAS, CMC1, CMC2, CMIP, CMKLR1, CMKLR2, CMTM2, CMTM3, CMTM4,
CMTM5, CMTM7, CMTR1, CMTR2, CNBD2, CNBP, CNDP2, CNEP1R1, CNGA4, CNGB1, CNIH1, CNIH2, CNIH3, CNIH3-AS2, CNIH4, CNKSR1, CNKSR2, CNKSR3, CNN1, CNNM2, CNNM4, CNOT1, CNOT10, CNOT11, CNOT12,
CNOT2, CNOT3, CNOT4, CNOT6, CNOT6L, CNOT8, CNPPD1, CNPY1, CNPY2, CNPY3, CNPY4, CNR2, CNRIP1, CNST, CNTD1, CNTLN, CNTN2, CNTN4, CNTNAP1, CNTNAP2, CNTNAP4, CNTRL, CNTROB, COA1, COA4,
COA6, COA6-AS1, COA8, COASY, COBLL1, COG2, COG4, COG5, COG8, COIL, COL12A1, COL13A1, COL16A1, COL17A1, COL18A1, COL19A1, COL1A1, COL1A2, COL20A1, COL22A1, COL25A1, COL27A1, COL4A1, COL4A2, COL4A3,
COL5A1, COL6A2, COL6A4P1, COL9A3, COLEC11, COLEC12, COLGALT1, COMMD1, COMMD10, COMMD2, COMMD3, COMMD3-BMI1, COMMD4, COMMD6, COMMD7, COMMD8, COMMD9, COMT, COMTD1, COP1, COPA, COPB1, COPG1, COPS2, COPS3,
COPS5, COPS6, COPS7A, COPS7B, COPS8, COPZ1, COPZ2, COQ10A, COQ3, COQ5, COQ6, COQ7, COQ7-DT, COQ8A, COQ8B, COQ9, CORO1A, CORO1B, CORO1C, CORO2A, CORO2B, CORO6, CORO7, CORO7-PAM16, COX11,
COX14, COX15, COX16, COX17, COX18, COX19, COX20, COX4I1, COX5A, COX5B, COX6A1, COX6B1, COX6C, COX6CP18, COX6CP5, COX7A2, COX7A2L, COX7C, COXFA4, COXFA4L2, COXFA4L3, CP, CPA1, CPA3, CPA6,
CPAMD8, CPB2-AS1, CPD, CPEB1, CPEB3, CPEB4, CPED1, CPLANE2, CPLX1, CPM, CPNE1, CPNE2, CPNE5, CPNE6, CPNE7, CPNE8, CPOX, CPPED1, CPQ, CPSF1, CPSF3, CPSF4, CPSF7, CPT1A, CPT1B,
CPT1C, CPVL, CPXM1, CPXM2, CR2, CR559946.1, CR559946.2, CRABP1, CRABP2, CRACDL, CRACR2A, CRACR2B, CRADD, CRAMP1, CRAT, CRAT37, CRB1, CRB3, CRBN, CRCP, CREB1, CREB3, CREB3L1, CREB3L2, CREB3L4,
CREB5, CREBBP, CREBL2, CREBZF, CRELD1, CRELD2, CREM, CRHR2, CRIM1, CRIP2, CRIP3, CRIPT, CRIPTO, CRISPLD2, CRKL, CRLF1, CRLF3, CRLS1, CRMP1, CRNKL1, CROCC, CROCC2, CROCCP2, CROCCP3, CROT,
CRTAP, CRTC2, CRTC3, CRTC3-AS1, CRY2, CRYBB1, CRYBB2P1, CRYBG1, CRYBG2, CRYBG3, CRYGS, CRYM, CRYZ, CS, CSAD, CSDC2, CSDE1, CSE1L-DT, CSF1, CSF1R, CSF2RA, CSF2RB, CSF2RBP1, CSF3R, CSGALNACT2,
CSHL1, CSK, CSKMT, CSMD1, CSMD3, CSNK1A1, CSNK1D, CSNK1E, CSNK1G1, CSNK1G2, CSNK1G3, CSNK2A2, CSNK2B, CSPG4BP, CSPG4P13, CSPP1, CSRNP1, CSRP1, CSRP1-AS1, CSRP3, CST13P, CST7, CST9, CSTF1, CSTF3,
CSTF3-DT, CSTL1, CSTPP1, CT75, CTBP1, CTBP2P7, CTBS, CTC1, CTCF, CTDNEP1, CTDP1, CTDSP1, CTDSP2, CTDSPL2, CTF2P, CTIF, CTNNA1, CTNNA2, CTNNB1, CTNNBL1, CTNND1, CTNND2, CTNS, CTPS1, CTR9,
CTRB1, CTRB2, CTRC, CTRL, CTSA, CTSB, CTSC, CTSD, CTSF, CTSG, CTSH, CTSO, CTSS, CTSV, CTSZ, CTTN, CTTNBP2, CTTNBP2NL, CTU1, CTU2, CTXN1, CTXN3, CUEDC1, CUEDC2, CUL3,
CUL4A, CUL5, CUL7, CUL9, CUTA, CUTC, CUX1, CUZD1, CWC25, CWC27, CWF19L2, CX3CR1, CXCL16, CXCL6, CXCR2, CXCR3, CXCR4, CXCR5, CXorf38, CXorf58, CXXC1, CXXC1P1, CXXC4, CXXC4-AS1, CXXC5,
CXXC5-AS1, CYB561, CYB561A3, CYB561D1, CYB5A, CYB5B, CYB5D1, CYB5D2, CYB5R3, CYB5R4, CYB5R5, CYBA, CYBC1, CYC1, CYCS, CYCSP52, CYFIP1, CYFIP2, CYGB, CYLD, CYLD-AS1, CYP17A1, CYP17A1-AS1, CYP19A1, CYP1B1,
CYP1B1-AS1, CYP20A1, CYP26A1, CYP26B1, CYP27B1, CYP2E1, CYP2F1, CYP2R1, CYP2S1, CYP2T1P, CYP2T3P, CYP2U1-AS1, CYP2W1, CYP3A7, CYP46A1, CYP4B1, CYP4F12, CYP4F2, CYP4F22, CYP4F3, CYP4F60P, CYP4V2, CYP51A1, CYP51A1-AS1, CYREN,
CYRIB, CYSTM1, CYTH1, CYTH3, CYTH4, CYTIP, CYTOR, CYYR1-AS1, CZIB, CZIB-DT, D21S2088E, D2HGDH, DAAM1, DAB1, DAB2IP, DACH1, DACH2, DACT3, DACT3-AS1, DAD1, DAGLA, DAGLB, DALRD3, DANCR, DAND5,
DAOA, DAP, DAP-DT, DAPK1, DAPK2, DAPK3, DAPL1, DAPP1, DARS1, DARS1-AS1, DAXX, DAZAP1, DAZAP2, DAZL, DBF4B, DBH, DBI, DBIL5P, DBN1, DBNDD1, DBNL, DBP, DBR1, DBT, DCAF10,
DCAF13, DCAF15, DCAF16, DCAF17, DCAF4, DCAF5, DCAF6, DCAF7, DCAF8, DCAKD, DCBLD1, DCBLD2, DCDC1, DCDC2B, DCDC2C, DCHS2, DCK, DCLK1, DCLK2, DCLRE1A, DCLRE1B, DCLRE1C, DCP1A, DCP1B, DCP2,
DCPH1, DCPS, DCST1-AS1, DCST2, DCSTAMP, DCTD, DCTN1, DCTN2, DCTN3, DCTN4, DCTN5, DCTN6, DCTN6-DT, DCTPP1, DCUN1D2, DCUN1D3, DCUN1D4, DCXR, DCXR-DT, DDAH1, DDAH2, DDB1, DDB2, DDC, DDC-AS1,
DDHD1, DDHD1-DT, DDHD2, DDI2, DDIAS, DDIT3, DDIT4, DDN, DDN-AS1, DDOST, DDR1, DDR2, DDRGK1, DDX1, DDX11, DDX11-AS1, DDX11L10, DDX11L5, DDX17, DDX18, DDX19A, DDX19A-DT, DDX19B, DDX23, DDX24,
DDX27, DDX28, DDX31, DDX39B, DDX39B-AS1, DDX39BP2, DDX3X, DDX41, DDX42, DDX46, DDX47, DDX49, DDX5, DDX50, DDX51, DDX54, DDX55, DDX59, DDX6, DDX60, DDX60L, DEAF1, DECR2, DEDD, DEDD2,
DEF6, DEF8, DEGS2, DELE1, DENND10, DENND11, DENND1A, DENND1B, DENND1C, DENND2A, DENND2B, DENND2D, DENND3, DENND3-AS1, DENND4A, DENND4B, DENND4C, DENND5A, DENND5B, DENND5B-AS1, DENND6B, DENR, DENRP4, DEPDC4, DEPDC5,
DEPP1, DERA, DERL3, DES, DESI1, DESI2, DET1, DEUP1, DEXI, DFFA, DFFB, DFFBP1, DGAT1, DGAT2, DGAT2-DT, DGAT2L7P, DGCR2, DGCR8, DGKA, DGKB, DGKD, DGKE, DGKG, DGKI, DGKQ,
DGKZ, DGLUCY, DGUOK, DHCR7, DHCR7-DT, DHDDS, DHFR, DHFR2, DHODH, DHPS, DHRS1, DHRS11, DHRS12, DHRS13, DHRS3, DHRS4-AS1, DHRS4L1, DHRS4L2, DHRS7, DHRS7B, DHRS9, DHTKD1, DHX16, DHX29, DHX30,
DHX32, DHX33, DHX34, DHX35, DHX36, DHX37, DHX38, DHX57, DHX58, DHX8, DIABLO, DIAPH1, DIAPH2, DIAPH3, DIDO1, DIMT1, DIO3OS, DIP2A, DIP2B, DIP2C, DIPK1A, DIPK1B, DIPK2A, DIRAS1, DIRC3,
DIS3, DIS3L2, DISC1, DISP1, DISP2, DISP3, DIXDC1, DKC1, DKFZP434A062, DKK1, DKK2, DKK3, DKK4, DLAT, DLC1, DLEC1, DLEC1P1, DLEU1-AS1, DLEU2, DLG1, DLG2, DLG4, DLGAP1, DLGAP2, DLGAP4,
DLL3, DLL4, DLST, DLX2, DLX2-DT, DMAC2, DMAC2L, DMAP1, DMC1, DMGDH, DMKN, DMPK, DMRT2, DMRTC2, DMTF1, DMTF1-AS1, DMWD, DMXL1, DNAAF1, DNAAF10, DNAAF11, DNAAF19, DNAAF3, DNAAF4, DNAAF4-CCPG1,
DNAAF5, DNAAF8, DNAAF9, DNAH1, DNAH10, DNAH14, DNAH17, DNAH2, DNAH3, DNAH5-AS1, DNAH7, DNAH9, DNAI1, DNAI2, DNAI3, DNAI7, DNAJA1, DNAJA2, DNAJA3, DNAJB1, DNAJB11, DNAJB12, DNAJB13, DNAJB14, DNAJB2,
DNAJB4, DNAJB5, DNAJB6, DNAJB6P5, DNAJB9, DNAJC1, DNAJC10, DNAJC11, DNAJC14, DNAJC16, DNAJC17, DNAJC18, DNAJC19, DNAJC2, DNAJC24, DNAJC25, DNAJC25-GNG10, DNAJC27, DNAJC27-AS1, DNAJC28, DNAJC3, DNAJC3-DT, DNAJC30, DNAJC4, DNAJC5,
DNAJC6, DNAJC7, DNAJC8, DNAJC9, DNAJC9-AS1, DNASE1, DNASE1L2, DNASE1L3, DNASE2, DNER, DNHD1, DNLZ, DNM1, DNM1L, DNM2, DNMBP, DNMT1, DNMT3A, DNMT3B, DNPEP, DNPH1, DNTT, DNTTIP1, DOC2A, DOC2B,
DOCK10, DOCK11, DOCK3, DOCK4, DOCK5, DOCK7, DOCK8, DOCK8-AS1, DOCK9, DOHH, DOK2, DOK3, DOK4, DOK7, DOLPP1, DONSON, DOP1A, DOP1B, DORIP1, DOT1L, DOT1L-AS1, DPAGT1, DPCD, DPEP1, DPEP2,
DPF1, DPF3, DPH1, DPH6, DPH6-DT, DPH7, DPM1, DPM2, DPM3, DPP10, DPP3, DPP3P2, DPP4, DPP6, DPP7, DPP8, DPP9, DPPA4, DPPA5P2, DPRX, DPRXP4, DPT, DPY19L2P3, DPY19L3, DPY19L3-DT,
DPY19L4, DPY30, DPYSL2, DPYSL4, DPYSL5, DQX1, DR1, DRAM1, DRAM2, DRAP1, DRAXIN, DRC10, DRC12, DRC2, DRC3, DRC4, DRC8, DRC9, DRD2, DRG1, DRG2, DROSHA, DRP2, DSCAML1, DSCR9,
DSE, DSG2, DSG2-AS1, DSPP, DST, DSTN, DSTYK, DTD1, DTD1-AS1, DTD2, DTL, DTNA, DTNB, DTNBP1, DTWD1, DTWD2, DTX2, DTX3, DTX3L, DTX4, DTYMK, DUOX1, DUOX2, DUOXA2, DUS1L,
DUS2, DUS3L, DUS4L, DUSP10, DUSP12, DUSP15, DUSP19, DUSP22, DUSP23, DUSP26, DUSP28, DUSP3, DUSP4, DUSP6, DUT, DUTP6, DVL1, DVL2, DXO, DYDC2, DYM, DYM-AS1, DYNC1H1, DYNC1I1, DYNC1I2,
DYNC1LI2, DYNC1LI2-DT, DYNC2H1, DYNC2I1, DYNC2I2, DYNLL1, DYNLRB1, DYNLRB2, DYNLT1, DYNLT2, DYNLT2B, DYNLT3, DYNLT4, DYRK1A, DYRK1B, DYRK2, DYRK4, DYSF, DZIP3, E2F2, E2F3, E2F3-IT1, E2F4, E2F5, E2F6,
E2F7, E4F1, EAF2, EAPP, EARS2, EBAG9, EBLN3P, EBPL, ECE1, ECE1-AS1, ECE2, ECH1, ECHDC1, ECI1, ECSIT, ECT2, EDAR, EDC4, EDEM1, EDEM2, EDEM3, EDF1, EDIL3, EDN1, EDN2,
EDNRA, EDNRB, EDRF1, EEA1, EED, EEF1A1, EEF1A1P23, EEF1A1P36, EEF1AKMT1, EEF1AKMT2, EEF1AKMT3, EEF1B2, EEF1B2P7, EEF1D, EEF1DP1, EEF1DP6, EEF1E1, EEF1G, EEF2, EEF2K, EEFSEC, EEIG1, EEIG2, EEPD1, EFCAB10,
EFCAB11, EFCAB12, EFCAB14, EFCAB5, EFCAB6, EFCAB7, EFEMP2, EFHB, EFHC1, EFL1, EFNA1, EFNA3, EFNA5, EFNB1, EFR3B, EFTUD2, EGF, EGFL8, EGFLAM, EGFLAM-AS2, EGFR, EGILA, EGLN1, EGLN2, EGLN3,
EGR2, EGR3, EHBP1, EHBP1L1, EHD1, EHD4, EHF, EHHADH, EHMT1, EHMT2, EID1, EIF1, EIF1AD, EIF1AX, EIF1AY, EIF1B, EIF2AK1, EIF2AK2, EIF2AK3-DT, EIF2AK4, EIF2B1, EIF2B2, EIF2B3, EIF2B4, EIF2B5,
EIF2D, EIF2S1, EIF2S2, EIF2S3, EIF3B, EIF3D, EIF3E, EIF3F, EIF3FP2, EIF3G, EIF3H, EIF3I, EIF3J, EIF3J-DT, EIF3K, EIF3L, EIF4A1, EIF4A2, EIF4A3, EIF4B, EIF4E, EIF4E1B, EIF4E2, EIF4E3, EIF4EBP2,
EIF4EBP3, EIF4ENIF1, EIF4G1, EIF4G2, EIF4G3, EIF4H, EIF5, EIF5A, EIF5B, EIF6, EIPR1, ELAC1, ELAC2, ELANE, ELAPOR1, ELAPOR2, ELAVL1, ELAVL2, ELAVL4, ELF1, ELF2, ELF4, ELFN1, ELFN2, ELK3,
ELK4, ELL, ELL3, ELMO1, ELMO2, ELMO2P1, ELMO3, ELMOD3, ELN, ELOA-AS1, ELOAP1, ELOB, ELOBP1, ELOC, ELOF1, ELOVL5, ELOVL7, ELP1, ELP2, ELP3, ELP5, ELP6, EMB, EMC1, EMC1-AS1,
EMC10, EMC3, EMC4, EMC7, EMC8, EMC9, EME1, EME2, EMG1, EMG1-1, EMID1, EMILIN1, EMILIN2, EML1, EML2, EML4-AS1, EML6, EMP3, EMSY, EMSY-DT, EMX1, EMX2, EMX2OS, ENAH, ENC1,
ENDOG, ENDOU, ENDOV, ENG, ENGASE, ENHO, ENKD1, ENO2, ENO3, ENOPH1, ENOSF1, ENPEP, ENPP2, ENPP3, ENPP4, ENPP5, ENPP7P10, ENPP7P4, ENPP7P7, ENSG00000004866, ENSG00000064489, ENSG00000093100, ENSG00000100101, ENSG00000105793, ENSG00000105889,
ENSG00000111671, ENSG00000111780, ENSG00000111850, ENSG00000115239, ENSG00000116957, ENSG00000119812, ENSG00000120341, ENSG00000120709, ENSG00000122043, ENSG00000123870, ENSG00000124224, ENSG00000124593, ENSG00000128438, ENSG00000130703, ENSG00000132204, ENSG00000132832, ENSG00000133961, ENSG00000137843, ENSG00000139323, ENSG00000140650, ENSG00000142539, ENSG00000144455, ENSG00000144785, ENSG00000145391, ENSG00000146147,
ENSG00000148362, ENSG00000149557, ENSG00000151067, ENSG00000151327, ENSG00000151611, ENSG00000154874, ENSG00000156273, ENSG00000157021, ENSG00000158169, ENSG00000159216, ENSG00000159239, ENSG00000159247, ENSG00000159712, ENSG00000162840, ENSG00000163156, ENSG00000164053, ENSG00000165121, ENSG00000166104, ENSG00000166272, ENSG00000166848, ENSG00000167459, ENSG00000167774, ENSG00000167807, ENSG00000169093, ENSG00000170919,
ENSG00000171570, ENSG00000171714, ENSG00000172974, ENSG00000173366, ENSG00000173867, ENSG00000174840, ENSG00000175779, ENSG00000176124, ENSG00000176289, ENSG00000176654, ENSG00000176700, ENSG00000176882, ENSG00000177337, ENSG00000177418, ENSG00000177822, ENSG00000178636, ENSG00000178882, ENSG00000180071, ENSG00000180385, ENSG00000181135, ENSG00000181222, ENSG00000182621, ENSG00000182912, ENSG00000183929, ENSG00000184012,
ENSG00000184220, ENSG00000185041, ENSG00000185168, ENSG00000186152, ENSG00000186184, ENSG00000186301, ENSG00000186369, ENSG00000186704, ENSG00000186854, ENSG00000187695, ENSG00000187812, ENSG00000188002, ENSG00000188185, ENSG00000188365, ENSG00000188477, ENSG00000188850, ENSG00000196205, ENSG00000196295, ENSG00000196433, ENSG00000196593, ENSG00000196605, ENSG00000196826, ENSG00000197099, ENSG00000197376, ENSG00000197536,
ENSG00000197912, ENSG00000197943, ENSG00000198106, ENSG00000198948, ENSG00000199218, ENSG00000199420, ENSG00000199691, ENSG00000199815, ENSG00000200084, ENSG00000200966, ENSG00000201078, ENSG00000201533, ENSG00000202260, ENSG00000202360, ENSG00000203307, ENSG00000203321, ENSG00000203363, ENSG00000203441, ENSG00000203546, ENSG00000203706, ENSG00000203761, ENSG00000203804, ENSG00000204055, ENSG00000204060, ENSG00000204860,
ENSG00000205056, ENSG00000205312, ENSG00000205433, ENSG00000205534, ENSG00000205579, ENSG00000205622, ENSG00000205682, ENSG00000205794, ENSG00000205971, ENSG00000206120, ENSG00000206145, ENSG00000206417, ENSG00000206828, ENSG00000211673, ENSG00000211676, ENSG00000211678, ENSG00000211682, ENSG00000212051, ENSG00000212555, ENSG00000213028, ENSG00000213036, ENSG00000213045, ENSG00000213076, ENSG00000213117, ENSG00000213126,
ENSG00000213160, ENSG00000213172, ENSG00000213189, ENSG00000213212, ENSG00000213228, ENSG00000213253, ENSG00000213331, ENSG00000213411, ENSG00000213453, ENSG00000213513, ENSG00000213536, ENSG00000213763, ENSG00000213785, ENSG00000213877, ENSG00000213885, ENSG00000213904, ENSG00000213926, ENSG00000213976, ENSG00000213981, ENSG00000213999, ENSG00000214125, ENSG00000214145, ENSG00000214200, ENSG00000214264, ENSG00000214289,
ENSG00000214301, ENSG00000214369, ENSG00000214439, ENSG00000214455, ENSG00000214534, ENSG00000214546, ENSG00000214684, ENSG00000214776, ENSG00000214826, ENSG00000214875, ENSG00000214888, ENSG00000215067, ENSG00000215117, ENSG00000215154, ENSG00000215223, ENSG00000215288, ENSG00000215349, ENSG00000215367, ENSG00000215380, ENSG00000215440, ENSG00000215448, ENSG00000215493, ENSG00000215546, ENSG00000215720, ENSG00000215790,
ENSG00000215878, ENSG00000215905, ENSG00000216519, ENSG00000216621, ENSG00000216624, ENSG00000216775, ENSG00000217159, ENSG00000217178, ENSG00000217372, ENSG00000217488, ENSG00000217801, ENSG00000217862, ENSG00000218018, ENSG00000218226, ENSG00000218274, ENSG00000218502, ENSG00000218772, ENSG00000218803, ENSG00000219201, ENSG00000219222, ENSG00000219487, ENSG00000219790, ENSG00000219930, ENSG00000219993, ENSG00000220412,
ENSG00000220643, ENSG00000220804, ENSG00000220831, ENSG00000221042, ENSG00000221961, ENSG00000221990, ENSG00000222386, ENSG00000222895, ENSG00000223282, ENSG00000223419, ENSG00000223478, ENSG00000223488, ENSG00000223498, ENSG00000223503, ENSG00000223511, ENSG00000223635, ENSG00000223653, ENSG00000223725, ENSG00000223741, ENSG00000223745, ENSG00000223768, ENSG00000223791, ENSG00000223797, ENSG00000223799, ENSG00000223813,
ENSG00000223825, ENSG00000223847, ENSG00000223849, ENSG00000223935, ENSG00000224032, ENSG00000224069, ENSG00000224078, ENSG00000224086, ENSG00000224092, ENSG00000224093, ENSG00000224110, ENSG00000224157, ENSG00000224159, ENSG00000224167, ENSG00000224172, ENSG00000224185, ENSG00000224195, ENSG00000224220, ENSG00000224222, ENSG00000224295, ENSG00000224311, ENSG00000224312, ENSG00000224321, ENSG00000224367, ENSG00000224418,
ENSG00000224441, ENSG00000224458, ENSG00000224467, ENSG00000224505, ENSG00000224565, ENSG00000224607, ENSG00000224614, ENSG00000224629, ENSG00000224647, ENSG00000224662, ENSG00000224713, ENSG00000224769, ENSG00000224786, ENSG00000224829, ENSG00000224836, ENSG00000224886, ENSG00000224888, ENSG00000224897, ENSG00000224911, ENSG00000224916, ENSG00000224971, ENSG00000224988, ENSG00000225039, ENSG00000225046, ENSG00000225063,
ENSG00000225138, ENSG00000225169, ENSG00000225173, ENSG00000225185, ENSG00000225205, ENSG00000225209, ENSG00000225212, ENSG00000225216, ENSG00000225264, ENSG00000225275, ENSG00000225292, ENSG00000225297, ENSG00000225331, ENSG00000225370, ENSG00000225442, ENSG00000225506, ENSG00000225511, ENSG00000225613, ENSG00000225639, ENSG00000225690, ENSG00000225701, ENSG00000225715, ENSG00000225720, ENSG00000225742, ENSG00000225745,
ENSG00000225746, ENSG00000225760, ENSG00000225808, ENSG00000225851, ENSG00000225869, ENSG00000225885, ENSG00000225905, ENSG00000225914, ENSG00000225965, ENSG00000225969, ENSG00000225975, ENSG00000225979, ENSG00000226036, ENSG00000226038, ENSG00000226046, ENSG00000226057, ENSG00000226096, ENSG00000226142, ENSG00000226158, ENSG00000226183, ENSG00000226186, ENSG00000226212, ENSG00000226220, ENSG00000226314, ENSG00000226361,
ENSG00000226386, ENSG00000226420, ENSG00000226435, ENSG00000226445, ENSG00000226466, ENSG00000226580, ENSG00000226595, ENSG00000226632, ENSG00000226668, ENSG00000226755, ENSG00000226803, ENSG00000226822, ENSG00000226825, ENSG00000226838, ENSG00000226856, ENSG00000226875, ENSG00000226900, ENSG00000226912, ENSG00000226942, ENSG00000226987, ENSG00000227028, ENSG00000227036, ENSG00000227078, ENSG00000227081, ENSG00000227097,
ENSG00000227110, ENSG00000227176, ENSG00000227195, ENSG00000227201, ENSG00000227245, ENSG00000227255, ENSG00000227288, ENSG00000227363, ENSG00000227413, ENSG00000227417, ENSG00000227436, ENSG00000227487, ENSG00000227492, ENSG00000227508, ENSG00000227509, ENSG00000227540, ENSG00000227543, ENSG00000227589, ENSG00000227644, ENSG00000227710, ENSG00000227711, ENSG00000227755, ENSG00000227775, ENSG00000227790, ENSG00000227813,
ENSG00000227838, ENSG00000227842, ENSG00000227873, ENSG00000227946, ENSG00000227959, ENSG00000227962, ENSG00000227994, ENSG00000228007, ENSG00000228015, ENSG00000228037, ENSG00000228044, ENSG00000228056, ENSG00000228065, ENSG00000228074, ENSG00000228076, ENSG00000228089, ENSG00000228173, ENSG00000228174, ENSG00000228175, ENSG00000228201, ENSG00000228242, ENSG00000228252, ENSG00000228261, ENSG00000228274, ENSG00000228288,
ENSG00000228292, ENSG00000228293, ENSG00000228323, ENSG00000228327, ENSG00000228340, ENSG00000228411, ENSG00000228415, ENSG00000228430, ENSG00000228432, ENSG00000228473, ENSG00000228510, ENSG00000228512, ENSG00000228572, ENSG00000228590, ENSG00000228624, ENSG00000228687, ENSG00000228700, ENSG00000228776, ENSG00000228782, ENSG00000228799, ENSG00000228801, ENSG00000228816, ENSG00000228823, ENSG00000228829, ENSG00000228839,
ENSG00000228860, ENSG00000228903, ENSG00000228918, ENSG00000228938, ENSG00000228962, ENSG00000229032, ENSG00000229182, ENSG00000229228, ENSG00000229247, ENSG00000229287, ENSG00000229291, ENSG00000229334, ENSG00000229338, ENSG00000229388, ENSG00000229407, ENSG00000229416, ENSG00000229442, ENSG00000229473, ENSG00000229497, ENSG00000229498, ENSG00000229530, ENSG00000229539, ENSG00000229559, ENSG00000229596, ENSG00000229664,
ENSG00000229666, ENSG00000229671, ENSG00000229766, ENSG00000229853, ENSG00000229862, ENSG00000229886, ENSG00000229931, ENSG00000229947, ENSG00000230005, ENSG00000230037, ENSG00000230046, ENSG00000230124, ENSG00000230137, ENSG00000230138, ENSG00000230155, ENSG00000230157, ENSG00000230185, ENSG00000230271, ENSG00000230313, ENSG00000230372, ENSG00000230385, ENSG00000230415, ENSG00000230438, ENSG00000230482, ENSG00000230501,
ENSG00000230526, ENSG00000230530, ENSG00000230555, ENSG00000230570, ENSG00000230630, ENSG00000230641, ENSG00000230647, ENSG00000230658, ENSG00000230703, ENSG00000230731, ENSG00000230739, ENSG00000230769, ENSG00000230820, ENSG00000230821, ENSG00000230832, ENSG00000230852, ENSG00000230866, ENSG00000230910, ENSG00000230913, ENSG00000230914, ENSG00000230965, ENSG00000230992, ENSG00000231027, ENSG00000231095, ENSG00000231113,
ENSG00000231154, ENSG00000231169, ENSG00000231170, ENSG00000231207, ENSG00000231265, ENSG00000231294, ENSG00000231304, ENSG00000231381, ENSG00000231392, ENSG00000231398, ENSG00000231404, ENSG00000231424, ENSG00000231441, ENSG00000231471, ENSG00000231534, ENSG00000231547, ENSG00000231584, ENSG00000231613, ENSG00000231626, ENSG00000231643, ENSG00000231703, ENSG00000231711, ENSG00000231743, ENSG00000231770, ENSG00000231793,
ENSG00000231856, ENSG00000231881, ENSG00000231906, ENSG00000232022, ENSG00000232046, ENSG00000232057, ENSG00000232080, ENSG00000232090, ENSG00000232104, ENSG00000232118, ENSG00000232196, ENSG00000232204, ENSG00000232298, ENSG00000232352, ENSG00000232355, ENSG00000232375, ENSG00000232406, ENSG00000232407, ENSG00000232480, ENSG00000232487, ENSG00000232489, ENSG00000232600, ENSG00000232618, ENSG00000232633, ENSG00000232654,
ENSG00000232699, ENSG00000232718, ENSG00000232722, ENSG00000232725, ENSG00000232756, ENSG00000232793, ENSG00000232830, ENSG00000232894, ENSG00000232912, ENSG00000232920, ENSG00000232983, ENSG00000232999, ENSG00000233010, ENSG00000233021, ENSG00000233099, ENSG00000233170, ENSG00000233190, ENSG00000233243, ENSG00000233246, ENSG00000233255, ENSG00000233259, ENSG00000233264, ENSG00000233268, ENSG00000233327, ENSG00000233333,
ENSG00000233352, ENSG00000233396, ENSG00000233410, ENSG00000233454, ENSG00000233483, ENSG00000233492, ENSG00000233511, ENSG00000233529, ENSG00000233644, ENSG00000233656, ENSG00000233672, ENSG00000233716, ENSG00000233717, ENSG00000233723, ENSG00000233730, ENSG00000233766, ENSG00000233797, ENSG00000233806, ENSG00000233825, ENSG00000233937, ENSG00000233975, ENSG00000233999, ENSG00000234076, ENSG00000234107, ENSG00000234174,
ENSG00000234233, ENSG00000234261, ENSG00000234282, ENSG00000234323, ENSG00000234350, ENSG00000234373, ENSG00000234476, ENSG00000234500, ENSG00000234509, ENSG00000234521, ENSG00000234556, ENSG00000234567, ENSG00000234571, ENSG00000234588, ENSG00000234658, ENSG00000234685, ENSG00000234690, ENSG00000234692, ENSG00000234699, ENSG00000234705, ENSG00000234761, ENSG00000234770, ENSG00000234771, ENSG00000234775, ENSG00000234894,
ENSG00000234911, ENSG00000235010, ENSG00000235021, ENSG00000235032, ENSG00000235062, ENSG00000235082, ENSG00000235120, ENSG00000235129, ENSG00000235151, ENSG00000235214, ENSG00000235237, ENSG00000235308, ENSG00000235351, ENSG00000235354, ENSG00000235363, ENSG00000235370, ENSG00000235432, ENSG00000235497, ENSG00000235513, ENSG00000235518, ENSG00000235571, ENSG00000235645, ENSG00000235763, ENSG00000235785, ENSG00000235790,
ENSG00000235811, ENSG00000235910, ENSG00000235944, ENSG00000235988, ENSG00000236008, ENSG00000236017, ENSG00000236021, ENSG00000236123, ENSG00000236152, ENSG00000236168, ENSG00000236172, ENSG00000236208, ENSG00000236244, ENSG00000236246, ENSG00000236255, ENSG00000236318, ENSG00000236325, ENSG00000236352, ENSG00000236394, ENSG00000236409, ENSG00000236431, ENSG00000236473, ENSG00000236514, ENSG00000236540, ENSG00000236617,
ENSG00000236643, ENSG00000236677, ENSG00000236710, ENSG00000236711, ENSG00000236713, ENSG00000236751, ENSG00000236779, ENSG00000236790, ENSG00000236867, ENSG00000236908, ENSG00000236932, ENSG00000236940, ENSG00000236953, ENSG00000237042, ENSG00000237054, ENSG00000237092, ENSG00000237126, ENSG00000237137, ENSG00000237276, ENSG00000237298, ENSG00000237352, ENSG00000237363, ENSG00000237419, ENSG00000237493, ENSG00000237499,
ENSG00000237525, ENSG00000237530, ENSG00000237557, ENSG00000237609, ENSG00000237612, ENSG00000237620, ENSG00000237645, ENSG00000237679, ENSG00000237685, ENSG00000237753, ENSG00000237784, ENSG00000237828, ENSG00000237836, ENSG00000237879, ENSG00000237922, ENSG00000237923, ENSG00000237945, ENSG00000237947, ENSG00000237955, ENSG00000237978, ENSG00000237980, ENSG00000237990, ENSG00000238018, ENSG00000238029, ENSG00000238042,
ENSG00000238045, ENSG00000238092, ENSG00000238123, ENSG00000238139, ENSG00000238164, ENSG00000238166, ENSG00000238173, ENSG00000238221, ENSG00000238246, ENSG00000238279, ENSG00000239207, ENSG00000239256, ENSG00000239293, ENSG00000239453, ENSG00000239556, ENSG00000239641, ENSG00000239763, ENSG00000239911, ENSG00000239944, ENSG00000239969, ENSG00000240040, ENSG00000240063, ENSG00000240097, ENSG00000240180, ENSG00000240216,
ENSG00000240489, ENSG00000240535, ENSG00000240579, ENSG00000240766, ENSG00000240790, ENSG00000240875, ENSG00000240960, ENSG00000240970, ENSG00000241043, ENSG00000241067, ENSG00000241098, ENSG00000241134, ENSG00000241146, ENSG00000241228, ENSG00000241350, ENSG00000241383, ENSG00000241526, ENSG00000241547, ENSG00000241556, ENSG00000241641, ENSG00000241690, ENSG00000241695, ENSG00000242001, ENSG00000242041, ENSG00000242162,
ENSG00000242163, ENSG00000242244, ENSG00000242337, ENSG00000242444, ENSG00000242507, ENSG00000242552, ENSG00000242675, ENSG00000242686, ENSG00000242703, ENSG00000242736, ENSG00000242759, ENSG00000242945, ENSG00000243016, ENSG00000243023, ENSG00000243024, ENSG00000243193, ENSG00000243280, ENSG00000243300, ENSG00000243440, ENSG00000243491, ENSG00000243696, ENSG00000243721, ENSG00000243766, ENSG00000243832, ENSG00000243864

Factor: TCF4 (transcription factor 4)
